Organism: Homo sapiens
Source: Human Phenotype Ontology gene annotations

Genes with this phenotype in their diseases (2):
- ALPK3 (alpha kinase 3): cardiomyopathy, familial hypertrophic 27 (OMIM:618052, 1/16)
- C1QTNF5 (C1q and TNF related 5): late-onset retinal degeneration (OMIM:605670)

Phenotype: Sub-RPE deposits
Deposits accumulating between the retinal pigment epithelium (RPE) and Bruch's membrane.
Identifier: HP:0031531
Parent terms: is a Abnormal retinal morphology
